Organism: Homo sapiens
Source: ChEA3, ARCHS4 co-expression library
Content: the 300 genes whose expression follows the factor's most closely across public RNA-seq samples

Co-expressed genes (300):
PFN2 RUFY3 SCG3 PAM CPE TUSC3 SYT11 MLLT11 SERINC1 TSPYL4 YWHAQ TUBA1A DNER GSTA4 MAP2 TUBB2B NRCAM FNBP1L NREP CRMP1 OR5S1P BEX1 RPA3 FXYD6 VPS41
SCG5 GNG2 MAGED4B MAGED1 FZD3 AASDHPPT TTC3 ZNF280D TSPAN3 FEZ1 KRTAP13-2 SCD5 CNTN1 NOL4 FBXO21 PHYHIPL APC MAPK10 GOLM2 STMN1 CTNNA2 SOX11 KIF21A EID1 GAD2
MYEF2 CSRNP3 TRIM2 BEX4 SCOC SERF1A CEP170 ATAD1 ATAT1 CLASP2 DNM2 PAK3 PNMA1 TUBB3 CDH2 ZNF292 RTN3 ZNF460 ARPC1B REEP1 SRP9 RCN2 MTMR7 SGCB RCAN2
RTN1 ADGRB3 GDAP1 WSB1 TAGLN3 TCEAL7 PFN1 GPM6B ZNF462 DPY30 MARCHF6 SCG2 PJA2 KIDINS220 CYBA INA SCGN NLGN1 ZC2HC1A ELAVL4 PNMA2 ANXA11 ANKRD46 RFX6 MAGEH1
PJA1 TUNAR ZBTB7B DPYSL5 ZNF25 TAF7 HSDL1 CYP51A1 WASF1 PPP1R9A NDUFA5 HACD3 TUBB2A ZNF138 PCSK2 ARMCX1 GCG VBP1 IDI1 GET1 RAB1A PCSK1 KIF1B CTDSP1 DTNA
TMEM35A TERF2IP KLHL7 NCAM1 HDAC2 TAGLN2 MAGED4 ATXN10 GPRASP2 RBFOX2 WDR47 ERO1B NDFIP1 SLC30A8 NAP1L3 CADM1 CRYZL1 USP11 CBX5 MORF4L1 ZNF248 TMEM14A PKIA STAT6 STXBP2
RGS17 CXADR OAZ1 TADA1 PREPL SEZ6L HSPA13 TCF12 G6PC2 SLITRK1 GALNT13 ENO2 BEX2 KLHL9 NUDT11 MORF4L2 FNDC3A ABI2 CLDN12 ADGRL3 SEMA6D SCAMP1 SGCE MARK1 SCRN1
GABRB3 GPHN PRR13 CD200 ATXN7L3B BBS10 HMGCR ARL3 BSCL2 CHGB KBTBD6 JPT1 INF2 ANKRD13C NOVA1 MRFAP1L1 UBE2E3 VAMP8 VTA1 ARHGDIB NBEA ZNF254 PAX6 HLA-E PGAP4
TMSB15A TSPAN7 ARMCX3 PPP2R2B IFT81 MAP3K11 RAMAC S100A11 ABHD17A WSCD1 XPR1 ZNF644 PCDHB2 PGAP1 RAB3C TRABD EEF1D PNMA8A TGFB1 SPICE1 LRP10 TMOD1 TSC22D1 APBB1 ST18
SBNO2 FBRS TBC1D19 NKX2-2 SERTAD4BP NLGN3 PRKAR1A PSMD10 HNRNPC VAT1L SEPTIN7 LMBR1 FBXW8 SMARCA1 STX12 DNAJC12 NCBP2 RAB1B LSAMP FAM13C TCIRG1 NOP53 LIN7C MSMO1 MACROH2A2
NGRN TMEM259 UBE2V2 ATP6V1A STMN4 PDS5B MED15 KIFBP FAM167A ATCAY PCDHA1 NAV1 SLC22A17 PTPRN EFHD2 CORO1B ARMC8 ITFG1 RAB3B PRKCD MGAT4B DCTN4 RXRA ZNF627 DTD1
MVP KIFAP3 OGFR GMFG NAP1L5 GABARAPL2 EPN1 GRIA4 C1QL2 ANK2 RPL28 DPYSL2 GRK2 TMC6 CAPNS1 RAB6A SPAG16 ROBO1 KCNA5 CIBAR1 VASP ZFAND5 ARNT2 GNAI1 ASXL3

Transcription factor: MSANTD4 (Myb/SANT DNA binding domain containing 4 with coiled-coils)
